Organism: Homo sapiens
Source: ChEA3 tissue library, circulatory
Content: genes co-expressed with the factor in samples of this tissue

Co-expressed genes (300):
SRARP, NPAS3, CA6, DDX25, SLC5A5, ZNF738, FAM186A, ZNF268, IZUMO1, AC000367.1, ACVR2B, VDAC1P8, MOGAT3, GCNT3, ABHD1, TLR10, KCNT1, RASSF6, TMEM105, CFAP107, TFAP4, SLC36A2, RP11-617J18.1, CDKL1, TRIM72,
RNF157, IAPP, UBE2L5, MYL10, VWA5B1, ZNF396, IGHVII-20-3, LRRC19, SPATA17, CHIAP2, ZNF333, NEK5, RP5-1198O20.5, RP11-209M4.1, CYP3A5, C12orf60, MEFV, ZCCHC8, PEAK3, GSTO2, RIMS2, RP11-286N22.8, ELAVL3, ZNF284, CYP1A2,
RNF222, RASGRP4, ZBTB3, CCDC158, SLX4IP, GRAMD2A, RSRC1, VSIG10, IQCN, RP11-111M22.2, CEP43, RSKR, ZBTB8B, KLRK1, RP11-10O17.1, GDAP2, CNR2, FCRL2, ANKS1B, MARVELD3, EMC3-AS1, AC012454.4, PCDHB1, METTL16, SLC15A1,
AC002429.5, PRELID2, LEAP2, TAT, GPM6B, STPG1, DCLRE1C, C1orf174, KLHL35, MGA, NUP43, ANKRD45, GPLD1, PLA2G4D, RP11-15G8.1, BCL2L14, ADGRD2, RO60, NLRP12, CHST5, GAN, KLHL28, KCNJ14, CCR4, CEACAM8,
BACH2, ZNF835, SOCS2, MTHFD2P1, MTND2P12, THRB, PXYLP1, ANKS4B, ACTR3C, RP11-515E23.1, MTPAP, ZNF121, HYKK, ZSCAN5A, DZANK1, MTR, ZNF101, ZNG1E, PHACTR3, CDHR4, BCDIN3D, CEP152, MACC1, AC136289.1, GPR35,
GEMIN6, GSDMA, BCORP1, ZNF286B, SMIM31, RP11-762H8.2, GPR157, DNASE1L3, CRPPA, PAQR8, VENTX, KCNH6, KCNG4, MTHFD2L, AC007040.11, CDH7, CA5A, RPSAP36, ZNF490, ZNF385C, LIN54, UNGP1, NT5DC3, DCD, RIC8B,
MSR1, GIPR, CEPT1, METTL4, ST8SIA1, FANCD2, RP11-484L7.1, RNASEH2B, BCL2L15, NUGGC, RHD, TCTN2, CDS2, UPB1, ADAM29, SCYL3, RAD52, CNDP1, ZNF285, SENP7, LDLRAD1, MYO15A, LUZP2, EFCAB11, HMGB1P39,
PLD5, MINAR2, CEACAM22P, CTB-159G17.3, POU2F3, ZNF99, CELF5, RP13-93L13.2, SRGNP1, SLC26A4, FFAR2, IBA57, TMEM266, GRPEL2, CTC-543D15.1, ABHD18, LLNLF-187D8.1, RP11-480I12.9, ITPRIPL1, CNEP1R1, STAC2, ZNF345, SEPTIN14, ZNF662, AMER3,
KB-1980E6.2, ZNF540, IGHV3OR16-9, INPP5F, PATJ, ARHGEF26, BCL11A, RIPPLY3, CAPN12, CHGB, OR1X1P, OR2E1P, RP11-142I2.1, WDR17, HOMER2, ADD2, CCNB3P1, SENP5, AL354828.1, ZNF114, PCNX2, ZC3HAV1, ZNF665, NOL9, SLC25A45,
EIF3EP2, KLK11, AC010287.1, ZNF652, ZNF674, NCMAP, FAR2P1, DNAJA2, FEM1A, ONECUT3, RP5-994D16.11, SLC3A1, AC013474.4, CRIPT, TOGARAM2, CHDH, MIX23, ATP6V0A2, SFI1, CTD-2521M24.4, RP11-382D8.5, SYT14, PCDHGB8P, TMEM64, AP003068.18,
OPRD1, LYPD5, PGBD4, G6PC2, DDX52, PAN3, PPIL6, CIROZ, DFFB, CREG2, ILDR2, LILRA5, RHBG, TTC22, RP11-629F19.1, RNF149, SYT12, EIF5AP2, HNF4A, RP11-113I24.1, TTC19, LGI1, EIF4E, C1QTNF2, SCAND3,
CNOT7, LINC03042, MASP2, RUNDC3A, TTL, SLC35F1, OSBPL6, RP11-600G3.1, FBXO48, FZD5, CLEC3A, GRM3, ETFBKMT, EML6, ECT2L, RP1-296G17.3, BTN3A2, RP11-208C17.4, MS4A10, ARHGAP44, RAP2C, GGT6, MTCO1P25, MYO3B, HMGN1P14

Transcription factor: ZNF799 (zinc finger protein 799)
